GO term: flagellated sperm motility
Species: Bos taurus
Database: Gene Ontology annotations
Description: The directed, self-propelled movement of a cilium (aka flagellum) that contributes to the movement of a flagellated sperm.
Identifier: GO:0030317
Synonyms: flagellated sperm movement; sperm flagellum movement; sperm flagellum movement involved in flagellated sperm motility; sperm flagellum movement involved in flagellated sperm movement
Parent terms: is a cilium-dependent cell motility; is a cilium movement involved in cell motility; is a sperm motility
Child terms with annotated genes: sperm flagellum assembly (36)
Aspect: biological process
Evidence codes: IBA biological aspect of ancestor; IEA electronic annotation; ISS sequence or structural similarity

Genes annotated directly (11):
- DRC7 (dynein regulatory complex subunit 7): involved in, ISS; IBA; IEA
- CATSPER4 (cation channel sperm associated 4): involved in, IEA; IBA
- ROPN1L (rhophilin associated tail protein 1 like): involved in, IBA; ISS
- CABS1 (calcium binding protein, spermatid associated 1): involved in, ISS; IBA; IEA
- DNAAF11 (dynein axonemal assembly factor 11): acts upstream of or within, ISS | involved in, IEA
- CATSPERD (cation channel sperm associated auxiliary subunit delta): involved in, ISS; IBA
- CATSPER2 (cation channel sperm associated 2): involved in, IEA; IBA
- ROPN1 (rhophilin associated tail protein 1): involved in, IBA; ISS
- SPAG8 (sperm associated antigen 8): involved in, IEA; ISS; IBA
- CATSPER1 (cation channel sperm associated 1): involved in, IEA; IBA
- EFHB (EF-hand domain family member B): involved in, ISS; IBA; IEA

Genes annotated directly: involved in, ISS; IEA (19):
CFAP141, TEKT3, PIERCE2, TEKT2, ATP2B4, TEKT4, TNP1, CFAP20, EFHC2, PIERCE1, PFN4, CFAP161, SEPTIN12, CIMIP2A, CIMIP2C, CFAP45, TEKTL1, CFAP95, ENKUR

Genes annotated directly: involved in, IEA (29):
- ARMC12 (armadillo repeat containing 12)
- TTC21A (tetratricopeptide repeat domain 21A)
- TSSK6 (testis specific serine kinase 6)
- CFAP58 (cilia and flagella associated protein 58)
- CFAP90 (cilia and flagella associated protein 90)
- CATSPERZ (catsper channel auxiliary subunit zeta)
- TSSK4 (testis specific serine kinase 4)
- ZMYND12 (zinc finger MYND-type containing 12)
- CFAP43 (cilia and flagella associated protein 43)
- ATP1A4 (ATPase Na+/K+ transporting subunit alpha 4)
- CFAP77 (cilia and flagella associated protein 77)
- SPMIP11 (sperm microtubule inner protein 11)
- DNAAF6 (dynein axonemal assembly factor 6)
- SPMIP9 (sperm microtubule inner protein 9)
- EFCAB6 (EF-hand calcium binding domain 6)
- PRSS55 (serine protease 55)
- TCTE1 (t-complex-associated-testis-expressed 1)
- CEP78 (centrosomal protein 78)
- SPACA9 (sperm acrosome associated 9)
- TUBB4B (tubulin beta 4B class IVb)
- SLC9B2 (solute carrier family 9 member B2)
- TUBA1A (tubulin, alpha 1a)
- SLC22A16 (solute carrier family 22 member 16)
- SPMIP8 (sperm microtubule inner protein 8)
- CFAP251 (cilia and flagella associated protein 251)
- AKAP4 (A-kinase anchoring protein 4)
- PACRG (parkin coregulated)
- GK2 (glycerol kinase 2)
- SPICE1 (spindle and centriole associated protein 1)

Genes annotated directly: involved in, IEA; ISS (8):
- CFAP68 (cilia and flagella associated protein 68)
- AKAP3 (A-kinase anchoring protein 3)
- CFAP210 (cilia and flagella associated protein 210)
- RIBC2 (RIB43A domain with coiled-coils 2)
- RIBC1 (RIB43A domain with coiled-coils 1)
- CFAP107 (cilia and flagella associated protein 107)
- CFAP52 (cilia and flagella associated protein 52)
- TEKT5 (tektin 5)

Genes annotated directly: involved in, IBA (7):
- CATSPER3 (cation channel sperm associated 3)
- CATSPERE (catsper channel auxiliary subunit epsilon)
- DNAAF5 (dynein axonemal assembly factor 5)
- DRC4 (dynein regulatory complex subunit 4)
- LZTFL1 (leucine zipper transcription factor like 1)
- PRM3 (protamine 3)
- SPEM1 (spermatid maturation 1)

Genes annotated directly: involved in, ISS (14):
CFAP126, CFAP144, CFAP276, CFAP53, DNAJA1, EFHC1, GARIN2, HOATZ, MNS1, NME7, SAXO4, SORD, TEKT1, TEKTIP1

Genes annotated directly: involved in, IBA; IEA (6):
- IQUB (IQ motif and ubiquitin domain containing)
- TTLL8 (tubulin tyrosine ligase like 8)
- DNAH1 (dynein axonemal heavy chain 1)
- EFCAB9 (EF-hand calcium binding domain 9)
- LRRC23 (leucine rich repeat containing 23)
- SPMIP10 (sperm microtubule inner protein 10)

Further genes annotated to more specific terms (25):
CFAP206, LRRC46, IFT81, DNAH7, TPGS1, DRC9, TTC12, ASB14, KLC3, CCDC146, CFAP97D1, YIF1B, SPEF2, CCDC181, MEIG1, DNAH12, ARMC2, CEP131, CFAP61, SEH1L, VDAC3, CFAP157, DNAH3, RSPH6A, TTLL1
